Dsl1/NZR complex
Sus scrofa, Gene Ontology annotations

A multisubunit tethering complex, i.e. a protein complex involved in mediating the initial interaction between vesicles and the membranes with which they fuse, that is involved in trafficking from the Golgi apparatus to the ER. In Saccharomyces cerevisiae the Dsl1p complex contains Dsl1p, Tip20p, and Sec39p.

Identifier: GO:0070939
Synonyms: Dsl1p complex; NZR complex
Parent terms: is a vesicle tethering complex; is a endoplasmic reticulum protein-containing complex
Aspect: cellular component
Evidence codes: IBA biological aspect of ancestor; IEA electronic annotation

Genes annotated directly (3):
- NBAS (NBAS subunit of NRZ tethering complex): part of, IBA; IEA
- RINT1 (RAD50 interactor 1): part of, IEA; IBA
- ZW10 (zw10 kinetochore protein): part of, IBA; IEA
